epas1
Homo sapiens, Harmonizome dataset GeneRIF Biological Term Annotations

endothelial PAS domain protein 1. This gene encodes a transcription factor involved in the induction of genes regulated by oxygen, which is induced as oxygen levels fall. The encoded protein contains a basic-helix-loop-helix domain protein dimerization domain as well as a domain found in proteins in signal transduction pathways which respond to oxygen levels. Mutations in this gene are associated with erythrocytosis familial type 4. [provided by RefSeq, Nov 2009] (NCBI Entrez Gene Database, 2034)

Set type: biological term
Association: gene-biological term associations from literature-supported statements describing functions of genes
Measurement: association by literature curation

Genes (8):
- EGLN1 (egl-9 family hypoxia inducible factor 1)
- SERPINE1 (serpin family E member 1)
- MIR148A (microRNA 148a)
- HIF1A (hypoxia inducible factor 1 subunit alpha)
- PPARA (peroxisome proliferator activated receptor alpha)
- EPAS1 (endothelial PAS domain protein 1)
- MIR20B (microRNA 20b)
- VEGFA (vascular endothelial growth factor A)
